Organism: Saccharomyces cerevisiae S288C
Source: Gene Ontology annotations
Aspect: biological process
Evidence codes: IBA biological aspect of ancestor; IEA electronic annotation

Genes annotated directly (1):
- ERG9 (bifunctional farnesyl-diphosphate farnesyltransferase/squalene synthase): involved in, IEA; IBA

Further genes annotated to more specific terms (3):
- ERG20 (bifunctional (2E,6E)-farnesyl diphosphate synthase/dimethylallyltranstransferase)
- IDI1 (isopentenyl-diphosphate delta-isomerase IDI1)
- BTS1 (farnesyltranstransferase)

GO term: farnesyl diphosphate metabolic process
The chemical reactions and pathways involving farnesyl diphosphate, an intermediate in carotenoid, sesquiterpene, squalene and sterol biosynthesis, as well as a substrate in protein farnesylation.
Identifier: GO:0045338
Synonyms: farnesyl diphosphate metabolism
Parent terms: is a phospholipid metabolic process; is a terpenoid metabolic process
Child terms with annotated genes: trans, trans-farnesyl diphosphate biosynthetic process (3)
